# HCC827 Cytosol C1 30609389

Organism: Homo sapiens
Source: Enrichr library SubCell BarCode
Set type: proteins located in a subcellular compartment
Resource: http://www.subcellbarcode.org/

Genes (237):
AAR2, ABCA13, ABCB1, ACTR1A, ACTR1B, ADRM1, AFG2A, AFG2B, AIMP1, AIMP2, ANAPC4, ANAPC5, ANKZF1, AP1S2, AP4B1, AP4E1, AP4M1, APEH, ARMCX5, ATP6V1A, ATP6V1D, AVEN, AVL9, BBS4, BCAS4,
BIRC6, BLOC1S2, C7, C9orf72, CAD, CARD17P, CCDC92, CCT2, CCT3, CCT4, CCT5, CCT6A, CCT7, CCT8, CINP, CNBP, COPE, CUL7, CXCL17, DARS1, DCTN1, DCTN2, DCTN3, DCTN4, DCTN5,
DDHD1, DDX43, DLGAP4, DNAH2, DNAJC21, DOP1B, DYNC1H1, DYNC1I2, DYNC1LI1, DYNC1LI2, DYNC2I2, DYNC2LI1, DYNLRB1, DYNLT1, DYNLT3, EEF1AKMT2, EEF1E1, EIF2B1, EIF2B2, EIF2B3, EPM2A, EPRS1, FBXL6, FBXO5, FBXW11,
FOCAD, FRY, FRYL, FTSJ1, GEMIN6, GEMIN7, GSTZ1, GTPBP1, GYG2, HACE1, HECTD3, HECTD4, HERC1, IARS1, IFT25, IFT56, IMPDH1, IPO13, KARS1, KCMF1, KIF1B, KIF1C, KLHL12, LARS1, LSM1,
MAGED2, MAGEE1, MAP3K5, MAP3K8, MAPKAP1, MARS1, MAST2, MAST3, METAP2, MON2, MTMR3, MTMR6, MTSS2, MZT1, MZT2B, N4BP2, NAPB, NEMF, NPHP3, PARD6B, PARVB, PATL1, PDCL, PHKA1, PHKA2,
PHKB, PHKG2, PNMA1, POLH, POLR2M, PPP1R35, PPP1R3D, PPP3R1, PRIMPOL, PRKCI, PRKD2, PRR15, PRR5L, PSMA1, PSMA3, PSMA5, PSMA6, PSMA7, PSMB1, PSMB10, PSMB2, PSMB4, PSMB5, PSMB6, PSMB7,
PSMB8, PSMB9, PSMC1, PSMC2, PSMC3, PSMC4, PSMC5, PSMC6, PSMD1, PSMD11, PSMD12, PSMD13, PSMD14, PSMD2, PSMD3, PSMD4, PSMD6, PSMD7, PSMD8, QARS, R3HCC1, RABGAP1, RARS1, RCBTB1, REP15,
REXO2, RICTOR, RINL, RIOK2, RPAP2, SEC14L3, SEC23IP, SH3GLB1, SHFL, SKIC2, SKIC3, SLC22A8, SMURF2, SNAP29, SNX2, SNX7, STAT5A, TANGO6, TARBP1, TARS3, TCP1, TELO2, TMCC2, TPD52, TPD52L1,
TPD52L2, TRAPPC2L, TRIM26, TSC1, TSC2, TSLIG3C, TSR3, TTC28, TTI1, TTI2, TTYH2, TUBE1, TUBG1, TUBGCP2, TUBGCP3, TUBGCP4, TUBGCP5, TUBGCP6, TYW3, UBE2D2, UBE3C, UBR4, UCHL5, UPF1, USP40,
UXT, WASF3, WDR37, WDR41, WDR6, YDJC, ZBED3, ZFP36L1, ZFYVE1, ZKSCAN2, ZNF260, ZZEF1
